# G protein-coupled glutamate receptor binding

Organism: Xenopus tropicalis
Source: Gene Ontology annotations
Aspect: molecular function
Evidence codes: IBA biological aspect of ancestor; IEA electronic annotation

Binding to a G protein-coupled glutamate receptor (a metabotropic glutamate receptor).

Genes annotated directly (3):
- homer1 (homer scaffold protein 1): enables, IEA; IBA
- homer2 (homer scaffold protein 2): enables, IEA; IBA
- homer3 (homer scaffold protein 3): enables, IEA; IBA

Identifier: GO:0035256
Synonyms: G-protein coupled glutamate receptor binding; metabotropic glutamate receptor binding
Parent terms: is a G protein-coupled receptor binding; is a glutamate receptor binding
